craniofacial dysmorphism, skeletal anomalies, and impaired intellectual development syndrome 2
Rattus norvegicus, Alliance of Genome Resources disease annotations

A craniofacial dysmorphism, skeletal anomalies, and mental retardation syndrome that is characterized by flat face, low-set ears, and cleft lip and palate, as well as costovertebral anomalies including bifid and fused ribs, vertebral segmentation defects, and scoliosis. Intellectual delay can be severe, with absent speech and that has material basis in homozygous mutation in the RAB5IF gene on chromosome 20q11.

Identifier: DOID:0081125
Synonyms: CFSMR2
Parent terms: is a craniofacial dysmorphism, skeletal anomalies, and mental retardation syndrome
Evidence codes: IEA electronic annotation

Associated genes (1):
- Rab5if (RAB5 interacting factor): implicated via orthology, IEA based on RAB5IF (Hsa)
